Organism: Homo sapiens
Source: miEAA, miRBase Seed family mature

microRNAs (1):
- hsa-miR-6716-5p

microRNA set: GGGAAUG
